Gene set: H3K9me3_megakaryocyte_mm9_1
Species: Mus musculus (genes given as human orthologs)
Database: Harmonizome dataset ENCODE Histone Modification Site Profiles
Set type: histone modification site profile
Association: gene-histone modification site profile associations by modification of histone near gene in cell line
Measurement: histone DNA-binding by ChIP-seq

Genes (1580):
IL36A, GUCA1B, KRTAP12-2, C11orf16, BMP6, HDGFL3, PM20D2, TDRD9, CXCL16, ADAM28, RNF215, CPNE2, CLDN16, HPF1, PTPDC1, GK2, MAL2, KLRB1, SLC46A2, TMEM102, PDK4, MIR654, MIR380, FOXE1, MEG3,
C8B, PEG3, GFRA1, SDK1, SLC60A2, ZNF846, HSD3B2, MIR134, IRGC, TMEM26, PCDHAC2, FMO3, EVA1C, USP13, ZBTB33, CFAP107, CLEC14A, TAB3, ERICH2, PCDHB17P, GRAMD4, GUCA1A, FAM124A, RSPO2, PCDHB16,
MSX1, EVC2, RGS7, MYOM2, ARSJ, SOHLH2, PCDHGA3, SPATA16, ALG13, FOXD4, PTPRO, CLMN, PAK5, GRID2, ARHGEF26, DPPA2, KRTAP21-1, ADAMTS9, MDFI, IL13RA1, SEC22A, VGLL3, SMPD3, ADAMTS5, CIMIP4,
PCDHB8, APLP1, MYF6, IDO2, C2CD4A, SYNC, CPA1, B3GAT1, OR6C2, TRIM42, LRIG1, ARHGEF17, PDK3, LCE3D, TSLIG3C, AP1S2, TRIL, SULT2A1, AMDHD2, TKTL2, MAMLD1, ZNF280D, MIR758, LIMCH1, LMX1A,
TBL1X, AGAP2, SYBU, FGF20, USP51, APOE, AKAIN1, RAB40B, TFF2, FAM3B, IGFBP7, OR2D3, PCDHA6, GRM3, ANKRD55, OXTR, LRG1, TACSTD2, LY6K, SLC16A12, DNAJB8, PPP1R3G, SLC35F1, COL25A1, ZBTB10,
OR52E2, PRDM13, GLRB, SPINT3, HSPB1, LRIT1, FUCA1, FERD3L, LGSN, ACTL7B, TRAF1, NRG2, GLT1D1, NUCB1, LRP1B, KCNK2, PRAP1, GRIK1, CNR2, KLK12, OR10J3, FEZF1, PCDHGA12, PCDHGC4, PEG10,
DIO3OS, CCL27, FAM135B, FGF14, AMIGO2, FGF12, DMRTC2, HS6ST2, TERF1, SLC18A3, ASB18, NRSN2, COL11A1, EPHX1, PCDHGB3, ANKFN1, PDZRN4, KLHL34, CAVIN3, MYO18B, SLC22A13, PCDHGB5, PNMA2, KCNJ11, MZB1,
FOXB1, PRSS46P, KBTBD13, KLC3, HTR1F, PHYHIPL, IFT70A, TRHDE, LCE3A, C5orf47, IQCF6, NUP62CL, FGF16, PLS3, CD33, CLVS2, FAM135A, ZFX, USP50, SYT14, PRKD1, PON3, DCAF12L1, SERPINA12, GPC6,
TMEM270, ITGA9, C8orf34, HOXD10, LRRIQ1, SYT1, TEX13A, CEACAM5, KCNC1, KRTAP5-2, RPL10L, SGCE, AFF2, AR, C2CD4C, MYORG, CNTN1, ANKRD66, SSPN, GNAI1, UBQLN2, CTHRC1, CADM1, RPGR, HVCN1,
SEPTIN14, PTPN5, MAOA, SUSD4, CDH15, CHAT, CRMP1, NR5A2, SCUBE1, PDE6A, APOC1, PPP1R36, NIPSNAP3A, TBC1D8B, SLCO2A1, DUOXA1, PTGER1, KRTAP19-1, TEX11, BMP8B, POM121L2, POPDC1, PLEKHG4, KCNQ1OT1, USP29,
PARP12, GFRA3, LHX3, PCSK6, ALKAL1, TDH, MIR299, PAX6, FSTL1, PCDHA7, CCDC71, PCDHB1, MPZL3, MAML2, FSBP, ADAR, PCDHB13, CCDC166, CCDC89, MORC4, FUT4, PLPPR5, DNAAF6, SACS, ODAD2,
SELENON, RGS6, CD302, NMU, PHLDB2, KHDRBS2, ATP11C, TMEM229A, BMPR1B, BMP3, CCT6B, MUC19, PCDHGA10, ADGRL3, SGK1, PCDHB7, PAX3, HTATSF1, CRYBG3, CES1, HSPA2, SNORD37, DNAI2, OR1A1, PDZD4,
PFN3, RBBP7, TRIML1, SLC25A5, OTP, NCKAP1L, CDR1, KCNB1, SNTG1, STPG2, SRGAP1, EID2, GRM6, MICB, GPC3, LOX, ZIM3, PCDHA5, UIMC1, CCDC57, NRK, PTCHD1, ZNF354A, UTF1, TBC1D30,
FRMD3, ARHGEF28, HSD17B2, SLITRK4, MKX, SCRT1, OR52B2, MIR1193, SPATA9, TRPV3, KRTAP19-5, DNER, SNED1, NR2E1, NWD2, SIRT5, MIR543, USP9X, CHRD, NTSR2, OPLAH, EPO, TMEM47, FOXO4, H2AC1,
ANKRD33, NPBWR1, RHOBTB1, SLC15A1, TFPI2, OR10H1, SYCP3, MIR137, PCED1B, MIR376C, C19orf18, LSAMP, GABRB3, PCDHB4, STAG3, TSPYL5, RPS4Y2, C1orf53, ADCY3, JAM3, ASZ1, CD160, LAMA1, PCDHA11, IL16,
EEF2, SPEM2, CCDC182, DSCAM, MYF5, GML, TCERG1, FTMT, SBK1, MAGEB4, TBX3, POU4F2, MARCHF1, SSR4, PRR30, ROR2, SLC5A5, MRGPRX1, HCFC1, PRLHR, USP26, PCDHB6, ADAM22, OPCML, PNCK,
TNFSF10, CSHL1, PCDHB2, PRPS1, TMEM200A, MIR34C, N4BP3, CFAP20DC, SEMA5B, LAS1L, GRIA2, CACNA2D1, SPSB4, HSPB3, ABCG2, HTR5BP, RCVRN, RNF148, ABCC12, PCDHB3, FLNA, HDDC3, BARHL2, OGFOD3, APOL6,
ALX3, MIR495, FBXO46, ADAD1, SFMBT2, IPCEF1, ANGEL2, ARHGAP6, SYNDIG1, TMEM174, SOX2, ZNF433, RTL1, MIR1251, SH2D1B, PRICKLE2, NAP1L5, STK32A, SPHKAP, CHCHD2, ZXDA, ZSCAN18, RLIM, DEUP1, SLC36A4,
LOXL1, TNP1, PLA2G4E, GCNT3, KCNJ3, CASTOR1, ZIC1, FOXD3, IGSF9B, DEFB129, ATP6V0E1, SERPINA6, OR56A5, DOC2B, PCDHA10, SPDEF, CASR, SGO2, VWDE, CCL19, IMPACT, MAP3K13, FBXO17, SRRM4, GABRA2,
PREX2, EREG, TDRD5, VWA5B1, PTCHD3, TAF7L, FAM241B, TAFA3, NXF2, MAP7D2, KCNK18, KRTAP13-2, NALF2, DLEU7, KRTAP26-1, ATP5MC2, SKOR2, PCDHA2, ACP3, GAD2, MIR410, DGKK, BEND5, DBN1, PDHA2,
ATP6AP1L, SSTR4, MIR1197, HAPLN2, PCDHGB4, GRB14, MIR412, TDRD1, KRTAP22-2, ILKAP, MIR300, PAPOLB, SCN9A, SLC9B2, FARP1, OR2Z1, KPLCE, TMEM205, TOP6BL, DDX43, FOXA2, CA13, FCMR, WDR86, SLC22A16,
MPDZ, ONECUT1, OR56A3, DMWD, UGT1A5, PODXL2, PCDHGA1, PCSK9, MIR369, LRRD1, NDUFA1, BOLL, OR5AU1, PTGFRN, KLHL3, OXT, FZD5, PNLIPRP2, M1AP, BARX1, NPAS3, MIR432, NUDT10, PCDHB18P, MAP6D1,
SLC6A8, TM4SF4, CBR3, NCKAP5, CDH1, PLCZ1, NCAM1, HSPA1B, OR1D2, CARTPT, CELF2, PTPRR, PLXNA1, USP35, SERPINA9, HDAC7, DBX2, LAMC2, CCDC187, CLDN14, NPAS1, BRDT, DGAT2, OR10H5, RDH16,
SYCN, LPCAT2, RAB11FIP3, HS3ST5, NOG, OR10P1, SHISA7, HOXD1, SEPTIN10, FMR1, CYP3A5, CTNND2, PCDHA1, CNDP1, RIC3, KIF3C, ZNF616, FZD2, FGD1, COBL, CCDC136, PCDH8, TMEM171, NALCN, CES5A,
KIF2B, ZNF25, PCDHGA7, KCNE3, DPPA5, SLC25A2, COG2, PAH, HCCS, PLEKHD1, KIF5C, ABCA12, GDF10, GPM6B, TTC14, GBP6, DEFA3, TBX20, GRHL2, PPP1R14C, OR1J4, PROP1, KRTAP7-1, MAML3, SATL1,
CDC50B, CNIH3, SLC24A2, PCDHB5, DMRT3, SOX11, SLC6A5, CATSPERZ, TMPRSS2, POTEG, DIO3, CBLN1, IRX2, LDOC1, DMC1, POM121L12, TLNRD1, CPEB1, RAP2C, RPL39L, OR4D6, TRIM17, AKR1D1, ANKRD9, GARIN1B,
OSBPL10, ADRA1D, OR52K2, KCNS3, TMBIM1, TAF9B, ZNF711, ZMYND15, CLDN5, EPHA6, IDE, ZFP2, HAND1, SYCP2, KHDC3L, SLC17A2, TRIM9, UFSP2, FRRS1L, GPR158, AFAP1, CKMT2, RBM3, ACACB, SLC25A31,
DEFB1, ENTREP2, NALF1, NRXN3, CHODL, ATRX, SLC24A3, RBAK, HMX1, TSC22D3, MKRN3, STAG2, MIR409, MIR376B, PIM2, HBZ, CELSR2, ZFP42, PRR5, NNAT, LRP11, KCNK9, SMARCA5, OR1L6, ADARB1,
PCDHGA2, MDGA2, SNCAIP, CCDC169, PDPN, OR51F2, FSCN1, CASP12, PCDHAC1, CFAP91, KCTD17, SMS, LIN7C, VNN1, KLHL29, TUBA3E, HEATR6, BMAL1, NKX6-1, C4orf51, LVRN, PRR23A, LEPR, UBE2D4, ATOH1,
FBXO22, NWD1, DTX4, TSC22D1, MSC, MAP10, NKAIN2, GABRG3, H1-7, TEKT5, GXYLT2, ERC2, ZFP37, IZUMO1, SOWAHA, RFX4, KLHL40, C20orf96, OCSTAMP, TRIM62, TMEM35A, H2AB1, NXPH1, CDH6, CLMB,
NPTX2, HPCAL4, OR3A1, MEI1, OR52E8, SHROOM2, KLHL5, DPF1, HOXD11, MMP25, OLIG2, SLC2A13, SLC26A5, PAQR9, CACNA1B, MAGED1, ZNF334, CFAP90, CCDC185, SOX3, OR13C8, KCNA1, LCE3E, BCAS1, TKTL1,
MIR433, OR51G2, PRDM2, RIBC2, RAP1GAP2, MAGEL2, LOC101928761, CSTF2, MN1, FETUB, ODAD1, PCDHA12, ACYP2, FIGNL2, KCNC2, KCNV2, ETNK2, REEP1, KLF2, PLD5, INHBB, CEP164, GLB1L3, CAVIN4, WFDC11,
RHBDF1, KRTAP12-1, FBXL2, PCGF5, CLGN, TNXB, PCDHB10, NSD1, ZRSR2P1, CCDC159, DDIT4L, PLA2G5, RPS6KA3, DNAJB3P, LYPD4, PCDHGA5, PKIB, ADAMTS1, ACTG1, RNF187, GUCY2EP, UNC5B, PCARE, CELSR3, LMO3,
KBTBD7, APBB2, SYN2, CCSAP, IDH3G, MIAT, BEST1, CLDN17, AGXT2, RGS8, CCN1, CFAP73, GPAT2, AURKC, TRIML2, FBLIM1, MIR127, PGBDF, GCM1, RBM15, CPLX1, RASEF, SHROOM1, CYP4F12, BMP4,
FIBIN, PABPC1, NELL2, MAGI2, MAP4K3, CCDC158, KL, DMRTA1, KDELR3, RASGRF2, MORC1, MECP2, NEXMIF, GSTM2, SAA4, OCIAD2, OR10S1, SLC2A7, RD3, MBD3L2, PCDHGA8, OLFM4, LRATD1, MIR382, ADM,
NLGN1, OR10G4, SGPP2, PHOX2B, HS3ST3A1, SCN5A, ZNF518A, ITM2C, KCTD8, ZNF641, DYSF, C1QTNF4, BDNF, RPH3AL, MAGI1, CHRNA5, PHF14, COL9A1, CLDN18, SIDT1, HSF4, CYYR1, WFDC12, AARD, TOPAZ1,
DNM3, COX8C, SLC44A5, PDCD7, LOC389895, LDHAL6B, UBE2A, KRTAP6-1, CXCL14, FOXP2, SPMIP5, SLC7A9, PCDHB15, HMGCLL1, DCAF12L2, SNAPC3, EFCAB6, SPIC, GK, GPR37, TAPBP, PCDHA9, LCE3C, GALR2, TTC34,
NHSL2, KLHL14, POU4F3, PCDH19, DPYSL4, DRC1, ERAS, PCDHB19P, RBM10, FER1L4, CUZD1, TMEM170A, GIMAP6, CACNG1, SYN1, PTPRG, CDK5R2, POU6F1, ABCA13, ALK, PCSK1, SHCBP1L, MAEL, FBLL1, EPN2,
TMCO5B, DLGAP1, L3MBTL4, KCNG1, ATP9A, DMRT2, NLRP2, AP3B2, GFPT2, SERPINA1, DSG3, CTTN, MYO3A, EGFR, USHBP1, KRTAP5-3, DOC2A, NCMAP, CNKSR2, TMEM121, TACR3, OR2H2, PPP1R3F, FBP2, MICAL2,
PHYHIP, SPACA1, SLC8A3, TCP11, NPY5R, GABRA4, SERP2, CALB2, PLCE1, STEAP2, MAB21L1, FZD7, CASK, ST6GAL2, LMOD2, TMEM247, JPH1, FAM149A, C16orf95, RBM46, CHST7, MIR136, SLC22A7, BGLAP, TREH,
FHL2, ROBO1, HOXA5, PROB1, SH3GL2, PROZ, GKAP1, CDH3, SPMIP4, NELL1, HDGFL1, PCDHB9, OXGR1, CD4, OTUD5, TLCD4, ZCCHC14, NLRP5, GPR135, DAB1, SLCO5A1, CRHR2, MED14, TCFL5, PCDHGB2,
NOL4, LRRC30, ACOT6, ZIC3, CMTM1, C3orf70, SRY, KCNA7, MMP14, CHST2, KLF14, FOXC2, PCDHA3, KLHL35, NODAL, PCDH15, RIPK4, KRTAP24-1, EPHB3, HUWE1, AADACL3, UNC13C, MIR10B, MID1IP1, KCNE5,
UPB1, OR10AD1, QTMAN, CDR2L, NLRP4, CHRM2, GHSR, TNFRSF25, IRX6, MIR326, PAMR1, SULT1B1, STAC, UROS, DDX4, CDHR1, DUSP9, HAPLN4, HCRTR2, CLDN8, ALX1, PGR, OR10W1, HOATZ, GPR176,
LRAT, EFNB1, OR10Q1, SGCZ, APOO, CCBE1, COL15A1, PRLR, PDX1, CNGA4, YIPF6, CWH43, FAR2, CITED1, PCDHGA4, RTL6, SERPINA3, EGFLAM, DNPH1, ESYT3, CAPNS2, TASOR, CDSN, TNIP1, UPK3B,
GPC4, ARHGAP40, PROKR2, GPR50, VWA5B2, HLA-A, TRIM54, KTN1, MYRIP, PLLP, TTLL2, GPRIN1, CCER1, CGNL1, COL19A1, KCNMB2, IZUMO2, NYX, AMPH, ALKAL2, RMST, ARX, IMP3, SLC5A7, SYK,
PLCXD3, NR0B1, MAP3K21, MEOX2, RNF39, KLKB1, POU3F4, NTM, CRNN, EPOP, PCDHGB6, MTHFD2L, BHMT2, VSNL1, TLN2, FOXQ1, TPD52, FBN1, TMC2, SNAP91, SAMD7, ACOT12, DLK2, TFR2, USP27X,
MIR1247, FSIP1, TMEFF1, C8A, TIMD4, SOX30, CLEC12A, MAGEB17, MGAT3, TRIM67, LOC285423, SSX9P, RGMA, HECW1, RIBC1, SCN1A, POU3F3, ESX1, WT1, DDAH1, NMUR2, MAGEA2, LYZL6, GPRIN2, GPR6,
ZRSR2, MIR411, JADE1, MANEAL, MREG, PLAAT1, PRR18, MAFF, ATP8B1, RBMS3, TMPRSS12, KRTAP6-2, DRAM1, OTOP3, MSX2, SPAG16, PFN2, PLP2, HOXC10, TMEM108, ZIC4, KCNA6, TAC1, RBP3, SLCO6A1,
FZD9, MIR323A, AP5Z1, HTR1A, MIR541, KCNK12, MRAP2, NPFFR2, SOX7, MIR488, HPGD, TMEM45A, SBF2, FAM171A1, SLC36A3, COL8A2, SYCP1, PCDHB12, RAB33A, PCDHGC5, PROCA1, SMC1A, UCHL1, GALNTL6, SLC41A2,
TMPRSS5, MB21D2, MAPK8IP1, ZNF595, MYO1B, ADTRP, NOTCH4, OR2A5, THOC2, HNRNPA1L2, GDI2, CSTA, SACK1F, HTR7, OPN4, SOWAHC, ATR, PLAGL1, CDH20, GCHFR, F11, TULP2, CYP2B6, ASPHD2, FBN2,
CRADD, ANO5, IGFL3, HSFY2, DUOX1, PRRT3, CLIC6, MAFB, PCDHGB1, BTNL2, HHATL, GREB1L, LOC100506944, MINAR1, HRC, NMNAT2, IRS4, ELF4, CDX4, NKX6-2, HMGB3, SMC1B, NEFM, COL24A1, IGDCC4,
PITX2, HP, PDZK1, DRD5, RFLNA, HRG, PXDC1, PDE11A, PCDHA4, PCDHGA6, MMP23B, DPY19L2, ZBTB22, HS6ST3, FGFR2, PCDHB11, ACTL6B, OR5V1, RGMB, CYP2R1, BDKRB1, GRM1, IGF2R, UGGT2, RASSF10,
SLC5A8, WASF3, DSC3, GALR3, ESM1, DTD2, CPM, LANCL3, GALNT14, SLC9A7, NUDT11, PHF6, NEB, PPEF1, SCOC, CD163, UBTFL1, OR4D5, PRSS55, SDC1, C2CD4D, DMGDH, SLC7A10, OR12D3, MYOF,
LRRTM1, SOWAHD, IGLON5, CYP1B1, DAZL, FTHL17, ZNF354B, VWC2, ZNF443, NR4A3, SHE, SLC16A5, UNC5C, VSTM2A, SERTM1, KRT32, YPEL1, PCDHA8, MCUB, PRSS23, ACMSD, KCNS2, PTGDR2, DKK3, ALOX12B,
CXADR, SIX2, ADGRV1, CCKBR, SH3PXD2A, NHS, FZD10, HYDIN, CKAP4, CFAP263, PRSS12, RBMXL2, MRAP, ADRA1B, KCNV1, FAM13C, LONRF3, APP, KCNH7, RRN3, H2BW2, ARTN, CCN6, SULF1, SLC7A14,
ZXDB, SLC16A2, CD40, KCNN3, ABRACL, ELMOD1, KCNE4, TRAM1L1, FUT9, ANKRD36, CALML3, ZBTB40, PATE3, PCDHGA11, RIMKLA, RAX, LIN28A, WDR41, CIMIP7, SLC38A4, NLRP12, TAFA5, DCLK1, OTUD6A, KCNN2,
ITGA1, SCG3, ACOT1, OR5P3, FGF13, XKR4, TRIM52, XKR6, DCT, DEFB4A, FGF10, TCL1A, ZNF35, GJD2, NKX2-1, DYNLL2, GALNT4, PDCL, RGR, RAB37, MEIOC, DRD2, CRYGD, GCNT4, MAK,
PPP3R2, PGCKA1, NAA10, TCTN2, RNASE2, ADAMTS19, COL2A1, MIRLET7B, GNAO1, DBX1, CYP4F2, MIR22, SNPH, CCDC178, SLC2A12, CD24, TRIM75, OTUD1, HOXA2, KCND2, NAA11, FAM184A, DRC12, KIAA1549L, TRANK1,
TOLLIP, CTNNBIP1, TNNC2, CDKN1C, WFDC2, PRODH2, SSTR1, PAX1, ZNF442, KIF1A, PPP1R3C, LMO1, LOC100130301, ACTN2, LORICRIN, OTOP1, KCNAB1, ZAR1, PCDHB14, GPR156, C1orf94, TCF21, HSPA1L, DDI1, DDX17,
ZNF569, OR56B1, NTRK3, PRSS48, GALNT17, AIRN, PHF8, OFCC1, CAPZA3, PM20D1, FAT1, MAGEA8, LIN7A, NBL1, OR2A12, PNLIP, SPO11, LRRN1, TAS2R38, NDUFB11, LOC102723903, SOX17, PNMA8B, DDO, INSYN1,
IQCF3, HSPA12A, KCND1, ID3, SBSPON, PTPRM, DAPK3, CDV3, PDCL2, EPB41L3, ST8SIA1, CACNA1A, OR10G2, SPATA22, CDK16, PNPLA1, PDE8B, SLC6A2, WBP2NL, MYO5B, HSPA1A, OR10G9, FAM89A, GPC2, H2BC1,
TEAD4, GAS1, MBNL3, GLT6D1, ERICH3, GAPDHS, AVPR1A, ARNT2, LOC100505767, PCDHGA9, CLCN4, ZNRF4, HENMT1, CDH8, NDN, CAPN3, CRYM, GRIN3A, CALN1, DMTN, WDR35, NKX2-8, SLPI, TEX12, RNF133,
HYKK, CPXM1, DISC1, GIPR, BCL2L14, PLBD1, MAGEA5P, ATP1A4, LRRC38, EDNRB, GALNT6, MIR26B, GPR31, CD2, DEFA6, C14orf39, HTR1B, BCCIP, NKAP, CDH4, CABS1, CCDC17, KCNG3, KCNB2, CCDC90B,
MTMR7, KLHL33, SNURF, XK, ANKS6
